Organism: Homo sapiens
Source: ChEA3 tissue library, retina
Content: genes co-expressed with the factor in samples of this tissue

Co-expressed genes (300):
AC008810.1, AL135745.1, ZNF165, RNF32, GJB7, ZNF517, TIGD6, SEPTIN14P19, TIRAP, PECR, AC004813.1, NSRP1P1, KNOP1P2, CH17-264B6.4, RP11-767L7.1, RP11-453E17.3, SPDYE8, AC007790.4, RP11-27I1.4, AP004289.1, RP11-160A9.3, RP11-201O14.1, EEF1B2P7, FAM186B, BTF3L4P2,
KICS2, RP11-767L7.2, PHKA1P1, CTD-2179L22.1, RPL5P4, AP004289.2, RP4-591B8.2, RP11-384B12.3, TATDN1P1, ZNF239, RP11-211A18.2, RP11-288K12.1, PPP1R8P1, AC009967.3, STKLD1, PHB1P12, RP11-351O1.4, RP4-728D4.3, RP11-355O1.7, RPL36AP15, RFESD, AP004290.1, PIGFP2, RPS15AP6, FDXACB1,
C11orf65, RPS11P6, RP11-573M3.3, TAS2R50, TAS2R3, RPL34P6, RP11-317B17.4, RP4-814D15.1, RP11-723O4.6, FABP7P1, ZNF485, FAM86C2P, RP11-576C12.1, RP11-474L11.5, RP11-473O4.1, RP11-144O23.8, ZFP69, RP11-380G5.3, PRSS48, RP11-484D2.3, CTB-20D2.1, NUTM2B, OFD1P17, AC079807.3, RP11-21M7.2,
RP11-337A23.5, AC073052.1, RP11-731D1.1, SMARCE1P1, RP3-472M2.2, ETF1P2, ATP8A2P2, TAS2R31, TRIM17, PP2D1, ZNF16, RP11-797J4.1, RP11-677M14.6, RP11-673D15.8, RP11-834C11.7, RP11-631M6.3, RP11-2J18.1, RPL7P7, OGFOD1P1, NUTM2G, RP11-603K19.1, PARS2, NTAN1P2, SNRPGP18, HSPA8P15,
RP11-211A18.1, ZNF684, ANKRD61, RP11-767N6.2, HNRNPA1P68, RP11-173G21.1, GPR52, RP11-2H8.4, RP1-145M24.1, RP4-633I8.3, GJA1P1, RP5-849H19.2, ADAM1B, AC005042.2, ATP5PBP1, RP11-340I6.6, RP11-815J4.6, TNPO1P1, C1GALT1P1, RP11-456P18.2, FCF1P5, CRYZP1, RP11-320L11.2, RP11-453E17.4, SLC30A2,
ANGPTL3, AL590235.1, RP11-775J23.2, RP11-467H10.1, PNPT1P1, AC004893.10, TAS2R18P, LAP3P1, RP11-820K3.2, RP11-188C12.2, SRP72P2, AC083875.2, AC097721.1, DOC2GP, ZNF658B, ZBTB8OSP1, RP4-800M22.4, TAF9BP1, AF111168.1, SUGT1P2, TAS2R63P, RP11-506H20.2, RP11-1174L13.2, RP11-477E3.2, IQCC,
ZFP69B, RP5-966M1.7, RP11-102M11.1, OSBPL9P4, BTBD18, DDX18P5, RP3-415N12.1, TAS2R15P, SUMO4, AC007000.10, AC104058.1, RP5-916O11.3, HMGB1P35, DUTP7, SLC23A1, LIAS, RP11-30L15.4, ZHX1-C8orf76, NANOGP5, TAS2R12P, CTD-2381F24.1, TAS2R46, RAD17P2, RP11-608O8.2, RP11-476C8.2,
RP11-801G16.2, PDIA3P1, RP11-631M21.7, RP11-95I19.2, SPDYA, RP11-393I2.2, NDUFB9P1, AC073410.1, CCDC17, CTD-2339M3.1, CBX5P1, MAPK6P3, CTD-3236F5.1, NUDT13, RP3-382I10.7, RP11-201O14.2, MMP17, PRKAR2A, RP11-114M5.1, RP11-420K10.1, TMX2P1, HNRNPRP1, RP4-800M22.2, AC003989.4, GUSBP4,
RIMKLBP2, TSEN15P2, TAS2R19, KRR1P1, SSXP10, SUMO2P8, RP11-216N14.7, TMEM14EP, RP11-235P11.1, RPL12P31, AC129778.2, RP11-101O6.2, RBM22P4, RP11-460N11.2, AK3P3, GPAT2, PRMT1P1, AC140076.1, GNRHR, SPATA24, RP11-288H12.3, RP11-312B8.2, RP3-476K8.4, TAS2R10, RP11-83A24.1,
POLR1B, POU5F1P4, FCF1P7, BMP8B, AC012358.4, HTR2B, RP13-1056D16.2, RP11-275F13.3, RP11-174F8.1, AC006994.1, RP4-635A23.3, AC003989.3, KRT18P31, ABT1P1, RP11-17G11.1, KRT18P63, GAPDHP42, RP11-397P13.6, RP11-491H9.4, SETP5, GUSBP3, RP11-532F6.2, BLOC1S5, RP11-432B6.1, AC074367.1,
MRPS6P2, ATP1B1P1, RP11-508N12.3, RP11-548H18.2, NUTM2D, NDUFAB1P1, CCR9, RPP38, EEF1A1P32, PRH2, PRELID1P3, HSPE1P13, AC124914.3, CTD-2062A1.2, PHB1P4, WDSUB1, SEC14L1P1, FUT4, MORF4L1P1, SPATA31H1, RP11-278C7.1, TAS2R4, SPDYE9, CLDN20, SLC2A3P4,
RPL23AP17, RP11-15K19.2, TAS2R13, POLR2J4, RP11-420A21.1, TAS2R20, RP11-673D15.7, ZNF35, COX7CP1, GS1-165B14.2, RP11-553D4.2, UQCRHL, RP11-271C24.3, EXO5, RP4-657E11.10, RPS7P15, PMS2P1, LRRC70, RP11-474D14.2, CTD-2010I16.1, RPS20P15, KCNMB3, PRDX2P3, MYL6P4, ANAPC10P1

Transcription factor: ZNF2 (zinc finger protein 2)
